Set: RVB1
Species: Saccharomyces cerevisiae
Database: Enrichr library PPI Hub Proteins
Set type: proteins that physically interact with the named protein or belong to its complex
Resource: http://amp.pharm.mssm.edu/X2K

Genes (145):
ARP8, TVP18, INO80, LYS12, CDC28, SWI4, COQ4, VPS72, ACS2, PMR1, CKB2, BET3, CAJ1, SWC4, HAM1, RSC58, CBF2, PSE1, PSA1, GFA1, YTA7, DSF2, UBC6, HIR1, TAF4,
SPT5, RTG3, TAF2, SWI6, GTR2, TEF1, DOS2, PFD1, DLS1, PSK1, POB3, YAF9, PUT1, RFA1, RSC4, CHD1, MKK2, CHS2, ABF2, HTA2, TEM1, KTR6, URA2, ICE2, RTT106,
ABF1, VIP1, SSE1, IOC3, CDC39, ESA1, IES3, SHQ1, CBF5, SSA2, BSD2, MSN4, TRP3, MDM10, ARP4, IXR1, PPH22, POR1, MED2, UTP7, AFT1, SSB1, HAP2, HMO1, LAA1,
PRP28, HTB1, HSC82, CTK3, AIM4, YDJ1, GIS1, IBA57, FUR4, GET3, YRO2, MSP1, ACT1, ISW1, ERG13, SAC1, HOS2, SPT10, SET3, IES5, NHP10, JJJ2, MSH2, RNA14, SCJ1,
HOS3, IES1, TAF1, PIH1, MCM1, YKU70, ASF1, WTM2, MOT3, SSA1, HSP82, SDS22, HHT1, RLF2, SPT15, CCH1, NHP6B, NRP1, ARP5, NHP6A, MSN2, ATG9, KSS1, RVB2, SWC5,
CCR4, ARO1, CYC3, RFX1, ARP2, HTZ1, TAH1, SIR3, VPS71, RPS0B, LCB2, HHF1, SLX5, SWR1, KRE9, CPR1, SIN3, IFA38, PMT4, SWC3
